Organism: Caenorhabditis elegans
Source: Alliance of Genome Resources disease annotations
Evidence codes: IEA electronic annotation

Associated genes (1):
- stg-1 (STarGazin (mammalian calcium channel) homolog): implicated via orthology, IEA based on CACNG2 (Hsa)

Disease: autosomal dominant intellectual developmental disorder 10
An autosomal dominant intellectual developmental disorder that has material basis in an autosomal dominant mutation of the CACNG2 gene on chromosome 22q12.3.
Identifier: DOID:0070040
Synonyms: autosomal dominant mental retardation 10; autosomal dominant non-syndromic intellectual disability 10; CACNG2-RELATED CONDITION; INTELLECTUAL DISABILITY, AUTOSOMAL DOMINANT 10; MRD10
Parent terms: is a autosomal dominant intellectual developmental disorder
